microRNA set: CCDC65
Species: Homo sapiens
Database: miEAA, miRTarBase mature

microRNAs (15):
hsa-miR-1251-5p, hsa-miR-216b-5p, hsa-miR-3613-3p, hsa-miR-3675-3p, hsa-miR-371a-5p, hsa-miR-371b-5p, hsa-miR-372-5p, hsa-miR-373-5p, hsa-miR-4433b-3p, hsa-miR-513c-5p, hsa-miR-514b-5p, hsa-miR-517-5p, hsa-miR-548c-3p, hsa-miR-616-5p, hsa-miR-7-5p
